Organism: Saccharomyces cerevisiae S288C
Source: Saccharomyces Genome Database phenotype annotations

Genes whose perturbation gives this phenotype (136):
- COQ8 (protein kinase COQ8): null, homozygous diploid, systematic mutation set PMID:20007368
- HMI1 (ATP-dependent 3'-5' DNA helicase): null, homozygous diploid, systematic mutation set PMID:20007368
- MGM101 (Mgm101p): null, homozygous diploid, systematic mutation set PMID:20007368
- RIM1 (Rim1p): null, homozygous diploid, systematic mutation set PMID:20007368
- MRP21 (mitochondrial 37S ribosomal protein bS21m MRP21): null, homozygous diploid, systematic mutation set PMID:20007368
- YGR219W: null, homozygous diploid, systematic mutation set PMID:20007368
- HFM1 (DNA helicase): null, homozygous diploid, systematic mutation set PMID:20007368
- RRF1 (Rrf1p): null, homozygous diploid, systematic mutation set PMID:20007368
- ICL2 (methylisocitrate lyase ICL2): null, homozygous diploid, systematic mutation set PMID:20007368
- DSS1 (exoribonuclease II): null, homozygous diploid, systematic mutation set PMID:20007368
- MET7 (tetrahydrofolate synthase): null, homozygous diploid, systematic mutation set PMID:20007368
- TPS1 (alpha,alpha-trehalose-phosphate synthase (UDP-forming) TPS1): null, homozygous diploid, systematic mutation set PMID:20007368
- MRPL27 (mitochondrial 54S ribosomal protein mL41 MRPL27): null, homozygous diploid, systematic mutation set PMID:20007368
- GEP3 (Gep3p): null, homozygous diploid, systematic mutation set PMID:20007368
- RRG8 (Rrg8p): null, homozygous diploid, systematic mutation set PMID:20007368
- PPA2 (inorganic diphosphatase PPA2): null, homozygous diploid, systematic mutation set PMID:20007368
- COX9 (cytochrome c oxidase subunit VIIa): null, homozygous diploid, systematic mutation set PMID:20007368
- PET117 (Pet117p): null, homozygous diploid, systematic mutation set PMID:20007368
- YDC1 (alkaline dihydroceramidase): null, homozygous diploid, systematic mutation set PMID:20007368
- RSM26 (mitochondrial 37S ribosomal protein mS42 RSM26): null, homozygous diploid, systematic mutation set PMID:20007368
- SGF11 (SAGA histone acetyltransferase complex subunit SGF11): null, homozygous diploid, systematic mutation set PMID:20007368
- MRP10 (mitochondrial 37S ribosomal protein mS37 MRP10): null, homozygous diploid, systematic mutation set PMID:20007368
- COX6 (cytochrome c oxidase subunit VI): null, homozygous diploid, systematic mutation set PMID:20007368
- MBP1 (transcription factor MBP1): null, homozygous diploid, systematic mutation set PMID:20007368
- YPL080C (uncharacterized protein): null, homozygous diploid, systematic mutation set PMID:20007368
- PCP1 (rhomboid protease PCP1): null, homozygous diploid, systematic mutation set PMID:20007368
- SUR1 (mannosylinositol phosphorylceramide synthase catalytic subunit SUR1): null, homozygous diploid, systematic mutation set PMID:20007368
- IFM1 (translation initiation factor 2): null, homozygous diploid, systematic mutation set PMID:20007368
- YNL011C (uncharacterized protein): null, homozygous diploid PMID:20007368; null, homozygous diploid, systematic mutation set PMID:20007368
- SLS1 (Sls1p): null, homozygous diploid, systematic mutation set PMID:20007368
- SPO13 (Spo13p): null, homozygous diploid PMID:20007368
- IZH4 (Izh4p): null, homozygous diploid, systematic mutation set PMID:20007368
- ANP1 (Anp1p): null, homozygous diploid, systematic mutation set PMID:20007368
- EXO5 (Exo5p): null, homozygous diploid, systematic mutation set PMID:20007368
- YKR012C: null, homozygous diploid, systematic mutation set PMID:20007368
- SWS2 (mitochondrial 37S ribosomal protein uS13m SWS2): null, homozygous diploid, systematic mutation set PMID:20007368
- YJL132W (uncharacterized protein): null, homozygous diploid, systematic mutation set PMID:20007368
- RAI1 (decapping nuclease): null, homozygous diploid, systematic mutation set PMID:20007368
- MRPL40 (mitochondrial 54S ribosomal protein uL24m MRPL40): null, homozygous diploid, systematic mutation set PMID:20007368
- MTF2 (Mtf2p): null, homozygous diploid, systematic mutation set PMID:20007368
- MRPL36 (mitochondrial 54S ribosomal protein bL31m MRPL36): null, homozygous diploid, systematic mutation set PMID:20007368
- AFG3 (AAA family ATPase AFG3): null, homozygous diploid, systematic mutation set PMID:20007368
- YDR509W: null, homozygous diploid, systematic mutation set PMID:20007368
- MEF2 (mitochondrial elongation factor MEF2): null, homozygous diploid, systematic mutation set PMID:20007368
- CBP6 (Cbp6p): null, homozygous diploid, systematic mutation set PMID:20007368
- RPL1B (60S ribosomal protein uL1 RPL1B): null, homozygous diploid, systematic mutation set PMID:20007368
- CUE3 (Cue3p): null, homozygous diploid, systematic mutation set PMID:20007368
- FLC3 (putative flavin adenine dinucleotide transporter): null, homozygous diploid, systematic mutation set PMID:20007368
- RSM27 (mitochondrial 37S ribosomal protein mS33 RSM27): null, homozygous diploid, systematic mutation set PMID:20007368
- MRP7 (mitochondrial 54S ribosomal protein bL27m MRP7): null, homozygous diploid, systematic mutation set PMID:20007368
- OAZ1 (Oaz1p): null, homozygous diploid, systematic mutation set PMID:20007368
- QCR7 (ubiquinol--cytochrome-c reductase subunit 7): null, homozygous diploid, systematic mutation set PMID:20007368
- MRPL28 (mitochondrial 54S ribosomal protein mL40 MRPL28): null, homozygous diploid, systematic mutation set PMID:20007368
- UPA2 (putative methyltransferase): null, homozygous diploid, systematic mutation set PMID:20007368
- TOF2 (Tof2p): null, homozygous diploid PMID:20007368; null, homozygous diploid, systematic mutation set PMID:20007368
- YJL152W: null, homozygous diploid, systematic mutation set PMID:20007368
- MRP51 (mitochondrial 37S ribosomal protein bS1m MRP51): null, homozygous diploid, systematic mutation set PMID:20007368
- ATP17 (F1F0 ATP synthase subunit f): null, homozygous diploid, systematic mutation set PMID:20007368
- YAP1802 (Yap1802p): null, homozygous diploid, systematic mutation set PMID:20007368
- MRPL15 (mitochondrial 54S ribosomal protein mL57 MRPL15): null, homozygous diploid, systematic mutation set PMID:20007368
- CIR2 (electron-transferring-flavoprotein dehydrogenase): null, homozygous diploid, systematic mutation set PMID:20007368
- MDM10 (Mdm10p): null, homozygous diploid, systematic mutation set PMID:20007368
- FES1 (Hsp70 nucleotide exchange factor FES1): null, homozygous diploid, systematic mutation set PMID:20007368
- MRH4 (ATP-dependent RNA helicase): null, homozygous diploid, systematic mutation set PMID:20007368
- LCB5 (sphinganine kinase LCB5): null, homozygous diploid, systematic mutation set PMID:20007368
- IMG1 (mitochondrial 54S ribosomal protein bL19m IMG1): null, homozygous diploid, systematic mutation set PMID:20007368
- TMA7 (Tma7p): null, homozygous diploid PMID:20007368
- MSD1 (aspartate--tRNA ligase MSD1): null, homozygous diploid, systematic mutation set PMID:20007368
- MTG1 (putative GTPase MTG1): null, homozygous diploid, systematic mutation set PMID:20007368
- MRPL4 (mitochondrial 54S ribosomal protein uL29m MRPL4): null, homozygous diploid, systematic mutation set PMID:20007368
- YJL119C: null, homozygous diploid, systematic mutation set PMID:20007368
- PBA1 (Pba1p): null, homozygous diploid, systematic mutation set PMID:20007368
- PAR32 (Par32p): null, homozygous diploid, systematic mutation set PMID:20007368
- ATP14 (F1F0 ATP synthase subunit h): null, homozygous diploid, systematic mutation set PMID:20007368
- MRP2 (mitochondrial 37S ribosomal protein uS14m MRP2): null, homozygous diploid, systematic mutation set PMID:20007368
- MSK1 (lysine--tRNA ligase MSK1): null, homozygous diploid, systematic mutation set PMID:20007368
- PCL8 (Pcl8p): null, homozygous diploid, systematic mutation set PMID:20007368
- AEP1 (Aep1p): null, homozygous diploid, systematic mutation set PMID:20007368
- MCH1 (Mch1p): null, homozygous diploid, systematic mutation set PMID:20007368
- YGL218W: null, homozygous diploid, systematic mutation set PMID:20007368
- MMM1 (ERMES complex subunit MMM1): null, homozygous diploid, systematic mutation set PMID:20007368
- SLM5 (asparagine--tRNA ligase SLM5): null, homozygous diploid, systematic mutation set PMID:20007368
- MRPS5 (mitochondrial 37S ribosomal protein uS5m MRPS5): null, homozygous diploid, systematic mutation set PMID:20007368
- COQ5 (2-hexaprenyl-6-methoxy-1,4-benzoquinone methyltransferase): null, homozygous diploid, systematic mutation set PMID:20007368
- YJL193W (uncharacterized protein): null, homozygous diploid, systematic mutation set PMID:20007368
- MRPL32 (mitochondrial 54S ribosomal protein bL32m MRPL32): null, homozygous diploid, systematic mutation set PMID:20007368
- NDI1 (NADH-ubiquinone reductase (H(+)-translocating) NDI1): null, homozygous diploid, systematic mutation set PMID:20007368
- MSF1 (phenylalanine--tRNA ligase): null, homozygous diploid, systematic mutation set PMID:20007368
- ATP15 (F1F0 ATP synthase subunit epsilon): null, homozygous diploid, systematic mutation set PMID:20007368
- MSR1 (arginine--tRNA ligase MSR1): null, homozygous diploid, systematic mutation set PMID:20007368
- UPA1 (putative methyltransferase): null, homozygous diploid, systematic mutation set PMID:20007368
- YSY6 (Ysy6p): null, homozygous diploid, systematic mutation set PMID:20007368
- MRPL9 (mitochondrial 54S ribosomal protein uL3m MRPL9): null, homozygous diploid, systematic mutation set PMID:20007368
- MRM1 (Mrm1p): null, homozygous diploid, systematic mutation set PMID:20007368
- HER2 (glutamyl-tRNA(Gln) amidotransferase subunit HER2): null, homozygous diploid, systematic mutation set PMID:20007368
- SKS1 (putative serine/threonine protein kinase SKS1): null, homozygous diploid, systematic mutation set PMID:20007368
- AIM10 (putative proline--tRNA ligase AIM10): null, homozygous diploid, systematic mutation set PMID:20007368
- DCS1 (5'-(N(7)-methyl 5'-triphosphoguanosine)-(mRNA) diphosphatase): null, homozygous diploid, systematic mutation set PMID:20007368
- YDR157W (uncharacterized protein): null, homozygous diploid, systematic mutation set PMID:20007368
- NUC1 (ribonuclease): null, homozygous diploid, systematic mutation set PMID:20007368
- PLN1 (Pln1p): null, homozygous diploid, systematic mutation set PMID:20007368
- CEM1 (fatty acid synthase CEM1): null, homozygous diploid, systematic mutation set PMID:20007368
- MRPL10 (mitochondrial 54S ribosomal protein uL15m MRPL10): null, homozygous diploid, systematic mutation set PMID:20007368
- OCT1 (metalloendopeptidase): null, homozygous diploid, systematic mutation set PMID:20007368
- AEP3 (Aep3p): null, homozygous diploid, systematic mutation set PMID:20007368
- HSP31 (glutathione-independent methylglyoxalase): null, homozygous diploid, systematic mutation set PMID:20007368
- RPL39 (60S ribosomal protein eL39 RPL39): null, homozygous diploid, systematic mutation set PMID:20007368
- FPR2 (peptidylprolyl isomerase family protein FPR2): null, homozygous diploid, systematic mutation set PMID:20007368
- HRQ1 (ATP-dependent 3'-5' DNA helicase): null, homozygous diploid, systematic mutation set PMID:20007368
- YDL050C: null, homozygous diploid, systematic mutation set PMID:20007368
- RSM18 (mitochondrial 37S ribosomal protein bS18m RSM18): null, homozygous diploid, systematic mutation set PMID:20007368
- FZO1 (mitofusin): null, homozygous diploid, systematic mutation set PMID:20007368
- IRC19 (Irc19p): null, homozygous diploid, systematic mutation set PMID:20007368
- YMC2 (organic acid transporter): null, homozygous diploid, systematic mutation set PMID:20007368
- RAD57 (putative DNA-dependent ATPase RAD57): null, homozygous diploid, systematic mutation set PMID:20007368
- FAB1 (1-phosphatidylinositol-3-phosphate 5-kinase): null, homozygous diploid, systematic mutation set PMID:20007368
- UPS1 (Ups1p): null, homozygous diploid PMID:20007368
- MRPL6 (mitochondrial 54S ribosomal protein uL6m MRPL6): null, homozygous diploid, systematic mutation set PMID:20007368
- MRPL13 (mitochondrial 54S ribosomal protein mL50 MRPL13): null, homozygous diploid, systematic mutation set PMID:20007368
- IMG2 (mitochondrial 54S ribosomal protein mL49 IMG2): null, homozygous diploid, systematic mutation set PMID:20007368
- RLM1 (Rlm1p): null, homozygous diploid, systematic mutation set PMID:20007368
- YMR187C (uncharacterized protein): null, homozygous diploid, systematic mutation set PMID:20007368
- MRPL37 (mitochondrial 54S ribosomal protein mL54 MRPL37): null, homozygous diploid, systematic mutation set PMID:20007368
- YPL088W (aldo-keto reductase superfamily protein): null, homozygous diploid, systematic mutation set PMID:20007368
- MDM12 (ERMES complex subunit MDM12): null, homozygous diploid, systematic mutation set PMID:20007368
- RPL29 (60S ribosomal protein eL29 RPL29): null, homozygous diploid, systematic mutation set PMID:20007368
- ERV46 (retrograde cargo receptor ERV46): null, homozygous diploid, systematic mutation set PMID:20007368
- MHR1 (mitochondrial 54S ribosomal protein mL67 MHR1): null, homozygous diploid, systematic mutation set PMID:20007368
- ICT1 (lysophosphatidic acid acyltransferase ICT1): null, homozygous diploid PMID:20007368; null, homozygous diploid, systematic mutation set PMID:20007368
- MRPL51 (mitochondrial 54S ribosomal protein mL43 MRPL51): null, homozygous diploid, systematic mutation set PMID:20007368
- VTS1 (Vts1p): null, homozygous diploid, systematic mutation set PMID:20007368
- LCL1 (Lcl1p): null, homozygous diploid, systematic mutation set PMID:20007368
- YBR144C (uncharacterized protein): null, homozygous diploid, systematic mutation set PMID:20007368
- MRP17 (mitochondrial 37S ribosomal protein bS6m MRP17): null, homozygous diploid, systematic mutation set PMID:20007368
- ARO80 (Aro80p): null, homozygous diploid, systematic mutation set PMID:20007368
- GLO3 (ADP-ribosylation factor GTPase-activating protein): null, homozygous diploid, systematic mutation set PMID:20007368

Phenotype: resistance to chemicals: increased (trichothecene)
Parent terms: is a resistance to chemicals: increased
